# protein serine pyrophosphorylase activity

Organism: Homo sapiens
Source: Gene Ontology annotations
Aspect: molecular function
Evidence codes: IDA direct assay; IEA electronic annotation

Catalysis of the reaction: protein phospho-serine + inositol 5-triphosphate pentakisphosphate = protein diphospho-serine + inositol 5-diphosphate pentakisphosphate.

Genes annotated directly (1):
- UAP1 (UDP-N-acetylglucosamine pyrophosphorylase 1): enables, IDA (part of positive regulation of type I interferon production; part of antiviral innate immune response; has input IRF3; directly positively regulates DNA-binding transcription factor activity) PMID:36603579; IEA

Identifier: GO:0141090
Parent terms: is a phosphotransferase activity, phosphate group as acceptor
